Relations of Homo sapiens ADGRF1 in curated interaction databases, through Pathway Commons

ADGRF1 interacts with ASIC4 (BioGRID) [PMID 33961781]; BRICD5 (BioGRID) [PMID 33961781]; BTNL2 (BioGRID) [PMID 33961781]; C1orf54 (BioGRID) [PMID 33961781]; CLEC2D (BioGRID) [PMID 33961781]; DNASE1L1 (BioGRID) [PMID 33961781]; ECEL1 (BioGRID) [PMID 33961781]; EPHA7 (BioGRID) [PMID 33961781]; FBXO2 (BioGRID) [PMID 33961781]; FBXO6 (BioGRID) [PMID 32409323]; GNAQ (IntAct) [PMID 34110646]; GNAS (IntAct) [PMID 34110646]; GP9 (BioGRID) [PMID 33961781]; GPIHBP1 (BioGRID) [PMID 33961781]; HLA-DRA (BioGRID) [PMID 33961781]; HLA-DRB3 (BioGRID) [PMID 33961781]; HLA-G (BioGRID) [PMID 33961781]; ITM2C (BioGRID) [PMID 33961781]; LY86 (BioGRID) [PMID 33961781]; LYPD1 (BioGRID) [PMID 33961781]; OR1D4 (BioGRID) [PMID 33961781]; P2RX2 (BioGRID) [PMID 33961781]; PCDHB3 (BioGRID) [PMID 33961781]; PDGFRA (BioGRID) [PMID 33961781]; SDF2L1 (BioGRID) [PMID 33961781].
ADGRF1 interacts with SFTPC (BioGRID) [PMID 33961781]; SLC39A4 (BioGRID) [PMID 33961781]; SLURP1 (BioGRID) [PMID 33961781]; TMEM9B (BioGRID) [PMID 33961781]; TNFSF8 (BioGRID) [PMID 33961781]; UPK2 (BioGRID) [PMID 33961781].